# cholesterol efflux

Organism: Homo sapiens
Source: Gene Ontology annotations
Aspect: biological process
Evidence codes: IBA biological aspect of ancestor; IDA direct assay; IEA electronic annotation; IGI genetic interaction; IMP mutant phenotype; ISS sequence or structural similarity; TAS traceable author statement

The directed movement of cholesterol, cholest-5-en-3-beta-ol, out of a cell or organelle.

Genes annotated directly (24):
- STX12 (syntaxin 12): involved in, IDA PMID:15469992
- APOA5 (apolipoprotein A5): involved in, IBA
- SCARB1 (scavenger receptor class B member 1): involved in, IMP (occurs in endothelial blood brain barrier) PMID:12202492; IBA; IEA; ISS PMID:14718538
- ABCG1 (ATP binding cassette subfamily G member 1): involved in, IDA PMID:15994327; IMP PMID:16702602; IMP PMID:24576892; IBA; 1 more
- ABCG4 (ATP binding cassette subfamily G member 4): involved in, TAS PMID:16682745; IMP PMID:33141061; IBA; IEA
- SOAT2 (sterol O-acyltransferase 2): involved in, IMP PMID:15308631; IBA
- ABCA8 (ATP binding cassette subfamily A member 8): involved in, IMP PMID:29300488; ISS
- APOA1 (apolipoprotein A1): involved in, IDA PMID:11162594; IMP (occurs in endothelial blood brain barrier) PMID:12202492; IDA PMID:14703508; IDA PMID:15358760; 3 more
- APOA2 (apolipoprotein A2): involved in, IDA PMID:11162594
- ABCA7 (ATP binding cassette subfamily A member 7): involved in, IDA PMID:14570867; IGI with APOA1, APOE (has target start location cytoplasmic side of plasma membrane; has target end location external side of plasma membrane) PMID:28373057; IBA; IEA
- ABCG5 (ATP binding cassette subfamily G member 5): involved in, IGI with UniProtKB:Q99PE8 PMID:14504269; IMP PMID:27144356; IBA; IEA
- APOC2 (apolipoprotein C2): involved in, IDA PMID:11162594
- TSKU (tsukushi, small leucine rich proteoglycan): involved in, ISS; IEA
- ABCA5 (ATP binding cassette subfamily A member 5): involved in, IEA; ISS PMID:20382126
- APOM (apolipoprotein M): involved in, IMP PMID:15793583; IDA PMID:16682745; IBA; IEA
- NPC2 (NPC intracellular cholesterol transporter 2): involved in, IDA PMID:16141411; IDA PMID:25339683; IBA; IEA
- APOE (apolipoprotein E): involved in, IDA PMID:11162594; IDA PMID:16443932; IDA PMID:23620513; IBA
- ABCG8 (ATP binding cassette subfamily G member 8): involved in, IGI with UniProtKB:Q9DBM0 PMID:14504269; IMP PMID:27144356; IBA
- APOC3 (apolipoprotein C3): involved in, IDA PMID:11162594; IDA PMID:16443932
- APOC1 (apolipoprotein C1): involved in, IDA PMID:11162594
- APOA4 (apolipoprotein A4): involved in, IDA PMID:11162594; IDA PMID:1935934; IBA
- ABCA1 (ATP binding cassette subfamily A member 1): involved in, IDA PMID:10431236; IDA PMID:11162594; IMP PMID:16443932; IDA PMID:16702602; 5 more
- SOAT1 (sterol O-acyltransferase 1): involved in, IMP PMID:15308631; IBA
- NPC1 (NPC intracellular cholesterol transporter 1): involved in, IDA PMID:16141411

Identifier: GO:0033344
Synonyms: cholesterol export
Parent terms: is a cholesterol transport
